# IBUDILAST

Organism: Homo sapiens
Source: Probes & Drugs

Targets (23):
- PDE4C (phosphodiesterase 4C): inhibitor; biochemical pActivity 6.62; cellular pActivity 6.62
- PDE4A (phosphodiesterase 4A): inhibitor; biochemical pActivity 7.27; cellular pActivity 6.66
- PDE4B (phosphodiesterase 4B): inhibitor; biochemical pActivity 7.19; cellular pActivity 7.19
- BLM (BLM RecQ like helicase): biochemical pActivity 7.6
- PDE4D (phosphodiesterase 4D): inhibitor; biochemical pActivity 6.78; cellular pActivity 6.78
- CYP1A2 (cytochrome P450 family 1 subfamily A member 2): biochemical pActivity 6.2
- TSHR (thyroid stimulating hormone receptor): biochemical pActivity 4.5
- PDE3B (phosphodiesterase 3B): biochemical pActivity 5.57
- GABRA1 (gamma-aminobutyric acid type A receptor subunit alpha1): biochemical pActivity 5.24
- ALDH1A1 (aldehyde dehydrogenase 1 family member A1): biochemical pActivity 4.6
- NPSR1 (neuropeptide S receptor 1): biochemical pActivity 4.9
- MEN1 (menin 1): biochemical pActivity 4.4
- CYP2D6 (cytochrome P450 family 2 subfamily D member 6 (gene/pseudogene)): biochemical pActivity 7.4
- ADORA2A (adenosine A2a receptor): biochemical pActivity 4.77
- MIF (macrophage migration inhibitory factor): biochemical pActivity 5.18
- KMT2A (lysine methyltransferase 2A): biochemical pActivity 4.4
- PDE5A (phosphodiesterase 5A): inhibitor; biochemical pActivity 5.46
- AR (androgen receptor): biochemical pActivity 4.85
- RORC (RAR related orphan receptor C): biochemical pActivity 4.75
- CYP2C19 (cytochrome P450 family 2 subfamily C member 19): biochemical pActivity 5.5
- ADORA1 (adenosine A1 receptor): biochemical pActivity 4.7
- CYP3A4 (cytochrome P450 family 3 subfamily A member 4): biochemical pActivity 5.1
- PDE3A (phosphodiesterase 3A): inhibitor; biochemical pActivity 5.28
